# 90S preribosome

Organism: Homo sapiens
Source: Gene Ontology annotations
Aspect: cellular component
Evidence codes: IBA biological aspect of ancestor; IEA electronic annotation; ISS sequence or structural similarity

A large ribonucleoprotein complex considered to be the earliest preribosomal complex. In S. cerevisiae, it has a size of 90S and consists of the 35S pre-rRNA, early-associating ribosomal proteins most of which are part of the small ribosomal subunit, the U3 snoRNA and associated proteins.

Genes annotated directly (4):
- NOP14 (NOP14 nucleolar protein): part of, ISS
- SLX9 (SLX9 ribosome biogenesis factor): part of, IEA
- UTP20 (UTP20 small subunit processome component): part of, IBA; ISS PMID:12150911
- UTP4 (UTP4 small subunit processome component): part of, IEA

Genes annotated directly: part of, IBA (7):
- BMS1 (BMS1 ribosome biogenesis factor)
- KRI1 (KRI1 homolog)
- NOP9 (NOP9 nucleolar protein)
- RRP36 (ribosomal RNA processing 36)
- SRFBP1 (serum response factor binding protein 1)
- TBL3 (transducin beta like 3)
- TSR1 (TSR1 ribosome maturation factor)

Further genes annotated to more specific terms (17):
- MPHOSPH10 (M-phase phosphoprotein 10)
- NOC2L (NOC2 like nucleolar associated transcriptional repressor)
- CASP8 (caspase 8)
- UTP6 (UTP6 small subunit processome component)
- BOP1 (BOP1 ribosomal biogenesis factor)
- IMP3 (IMP U3 small nucleolar ribonucleoprotein 3)
- UTP18 (UTP18 small subunit processome component)
- IMP4 (IMP U3 small nucleolar ribonucleoprotein 4)
- NOL6 (nucleolar protein 6)
- WDR36 (WD repeat domain 36)
- PWP2 (PWP2 small subunit processome component)
- WDR3 (WD repeat domain 3)
- RRP7A (ribosomal RNA processing 7 homolog A)
- PES1 (pescadillo ribosomal biogenesis factor 1)
- NOC4L (nucleolar complex associated 4 homolog)
- WDR12 (WD repeat domain 12)
- RRP7BP (ribosomal RNA processing 7 homolog B, pseudogene)

Identifier: GO:0030686
Parent terms: is a preribosome
Child terms with annotated genes: Noc1p-Noc2p complex (2); Noc4p-Nop14p complex (2); Pwp2p-containing subcomplex of 90S preribosome (6); UTP-C complex (3); Mpp10 complex (3); PeBoW complex (3)
